Relations of Homo sapiens NNT in MSigDB transcription factor motif sets, through Pathway Commons

NNT has its expression controlled by AR; FOXF2; FOXO1; FOXO4; MEF2A; PAX3; SP1; TBP.